PMC8489726-pbio.3001394.s016.xlsx-E-Gene Overlap-43 Elements Included Exclusively In ZEB2 ZEB2
Homo sapiens, Enrichr library Rummagene transcription factors

Study: PMC8489726
Set type: gene sets mined from supplementary tables of open-access papers
Resource: https://rummagene.com/

Genes (41):
- ILDR1 (immunoglobulin like domain containing receptor 1)
- ITGB4 (integrin subunit beta 4)
- SLFN5 (schlafen family member 5)
- IRF8 (interferon regulatory factor 8)
- MAP3K9 (mitogen-activated protein kinase kinase kinase 9)
- TMSB10 (thymosin beta 10)
- LAX1 (lymphocyte transmembrane adaptor 1)
- F13A1 (coagulation factor XIII A chain)
- SLC45A3 (solute carrier family 45 member 3)
- PATJ (PATJ crumbs cell polarity complex component)
- ASAH1 (N-acylsphingosine amidohydrolase 1)
- HLA-DMB (major histocompatibility complex, class II, DM beta)
- F2RL1 (F2R like trypsin receptor 1)
- PIK3R5 (phosphoinositide-3-kinase regulatory subunit 5)
- CD226 (CD226 molecule)
- LGALS3 (galectin 3)
- CD74 (CD74 molecule)
- ALOX5AP (arachidonate 5-lipoxygenase activating protein)
- GCSAM (germinal center associated signaling and motility)
- PLEKHO1 (pleckstrin homology domain containing O1)
- IRF5 (interferon regulatory factor 5)
- SERPINB10 (serpin family B member 10)
- GRAMD2B (GRAM domain containing 2B)
- ITGA1 (integrin subunit alpha 1)
- WDFY4 (WDFY family member 4)
- MARVELD2 (MARVEL domain containing 2)
- RAB14 (RAB14, member RAS oncogene family)
- MAT2A (methionine adenosyltransferase 2A)
- MAPK13 (mitogen-activated protein kinase 13)
- LSP1 (lymphocyte specific protein 1)
- ALCAM (activated leukocyte cell adhesion molecule)
- SYNM (synemin)
- TMEM106A (transmembrane protein 106A)
- FBP1 (fructose-bisphosphatase 1)
- TMSB4X (thymosin beta 4 X-linked)
- FILIP1L (filamin A interacting protein 1 like)
- MCUB (mitochondrial calcium uniporter dominant negative subunit beta)
- CXCL16 (C-X-C motif chemokine ligand 16)
- LRRK2 (leucine rich repeat kinase 2)
- ST14 (ST14 transmembrane serine protease matriptase)
- NAAA (N-acylethanolamine acid amidase)
